Transcription factor: PRRX1 (paired related homeobox 1)
Species: Homo sapiens
Database: ChEA3 tissue library, liver
Content: genes co-expressed with the factor in samples of this tissue

Co-expressed genes (300):
RFX8, IL24, GAS1, OLAH, CCN4, IGFBP5, CLMP, COL6A2, FBXO32, GFPT2, MROH9, P4HA3, APOD, TIMP1, COL6A3, XYLT1, PI15, CHI3L2, DCN, ERMN, TGFBI, HTRA3, ITGA10, ITGA5, POSTN,
CEMIP, RP11-540B6.3, HAS2, MMP2, DNAH10, GALNT15, PPP1R14C, LEP, HILPDA, MMP3, MMP13, TNC, ADAM12, SLAMF8, WDR86, HAS1, RHOQ, CDH13, NOTCH3, CFAP96, STAC2, SULF1, SH3PXD2B, ANGPTL4, TTC4P1,
MMP14, AOC2, RPSAP52, NRXN2, ADPRHL1, EN1, PPP1R18, INHBA, HSPB2, FMNL3, ZEB1, SPOCD1, BCL6, KLF7, VEGFA, RHOJ, MEDAG, AC073621.2, NAV1, KRTAP21-2, KCNK2, EMP1, MMP19, GARIN5B, CER1,
TWIST1, ADAMTS2, DDIT4, BCL6B, SYN2, MCHR1, MYBPH, FTLP15, AC090283.3, COL6A1, NBL1, CPM, HSPG2, JCAD, STC1, PDGFRA, RP11-132M7.2, NODAL, STON1, DLG4, SPRED3, LIMS4, CA12, RCN3, POPDC1,
COL7A1, RP11-155G14.5, DCSTAMP, ARHGEF19, SPOCK1, GGTLC4P, TNFAIP6, SRPX2, PMS2CL, OSBPL5, STK38L, POPDC3, ISLR, CSF3, KLF17, ADAMTS4, ACAN, ADAMTS7, RP11-756P10.7, GLDN, ENO2, DIXDC1, RASSF8, KDM3A, FN1,
THBS2, CYBRD1, SPRY3, MXRA7, SGIP1, IER3, SNAI1, SPRY4, RHOQP2, PHC2, LAMB1, DENND3, TMEM119, ELK3, GPR173, TRAF3IP2, FLT1, HK2, TMEM235, SLC9A5, SUSD6, PTPN1, CDH11, RNASE9, AKT3,
LCN1, PPFIA4, PCDHGA12, ADM, TFPI2, SPRED1, WNT5B, TBC1D3E, STC2, TPM4, BGN, OSMR, HTRA1, ADGRL4, ITGA11, IL1A, GPR176, LHX6, DDR2, HRH1, SHOX2, MEX3B, ADAMTS14, RAB13, YEATS2,
NFATC4, PTPRG, SMTN, RAB23, PFKFB4, UCN2, VWF, DNAJB5, CACNB1, AMPD3, LEFTY2, FAM219A, NT5E, PHF21A, ABI3BP, RLF, SH3GLB1, TSHB, TMEM87A, PANX1, PGM2L1, TIPE3, MRC2, PDLIM4, EYA2,
MICAL2, CBLB, PDGFRB, PCOLCE, PTPN12, RP11-168P6.2, OR7E101P, ICAM5, RP11-314N13.10, PKIG, SESTD1, RHCG, ZNF560, RALA, TMEM255B, ZNF532, PSMA6P3, SAMD8, PPFIBP1, FAP, GNRH1, CUL4B, IGFBP4, SSH1, POFUT4,
ANGPTL2, PECAM1, AEBP1, TNS1, SBSN, HECA, CSNK1E, SMAD7, COL5A3, LMCD1, KIRREL1, PAPPA, DNAAF9, CRYGN, RAI14, TIMP4, STK39, PDGFB, RGS3, ARL10, CCDC177, DHX40, SYDE1, RECQL, IRAK3,
DPYSL4, SNX9, ADARB1, LDHA, CD93, SCARF2, SERPINE1, LTBP1, VIM, GJA1, FOXC2, TGFB1I1, HSPB2-C11orf52, APOL2, NLGN4Y, IL1R1, VWFP1, NPR3, FGF7, CSGALNACT2, CTD-2195M15.1, DOCK6, MEIS3, ESYT2, TANC2,
MAML2, CLIP3, SNED1, NMB, KCTD10, NRCAM, TMEM165, RASA3, IKBIP, NYAP1, ADAM17, IGFBP6, WDR41, TGFB1, PLPP7, WSCD1, DNAJC18, HTR7, RASD2, DGKH, COPS2, NOX4, MTCO3P15, YBX3, RNMT
